CST3-related cerebral amyloid angiopathy
Rattus norvegicus, Rat Genome Database disease ontology annotations

A cerebral amyloid angiopathy that has material basis in an autosomal dominant mutation of the CST3 gene on chromosome 20p11.21.

Identifier: DOID:0070027
Synonyms: amyloidosis VI; Autosomal Dominant Cerebrovascular Amyloidosis; Cerebral Amyloid Angiopathy, Familial; Cerebral Amyloid Angiopathy, Genetic; cerebroarterial amyloidosis, Icelandic type; Dutch Type Hereditary Cerebral Amyloid Angiopathy
Parent terms: is a autosomal dominant disease; is a brain small vessel disease; is a Familial Amyloidosis; is a Metabolic Brain Diseases, Inborn; is a cerebral amyloid angiopathy
Child terms with annotated genes: ITM2B-related cerebral amyloid angiopathy 1 (1)
Evidence codes: ISO sequence orthology

Genes annotated directly (2):
- App (amyloid beta precursor protein): ISO from ClinVar PMID:25604855
- Cst3 (cystatin C): ISO from OMIM; ISO from CTD PMID:18566660; ISO from ClinVar PMID:25741868

Further genes annotated to more specific terms (1):
- Itm2b (integral membrane protein 2B)
